Organism: Mus musculus
Source: Alliance of Genome Resources disease annotations
Evidence codes: IEA electronic annotation; TAS traceable author statement

Associated genes (2):
- F2 (coagulation factor II): implicated via orthology, IEA based on F2 (Hsa)
- F9 (coagulation factor IX): implicated, TAS (F9<tm1Ver>) PMID:9326649; TAS (F9<tm1Dws>) PMID:9354664; TAS (F9<tm1Emg>) PMID:9639513; 2 more | implicated via orthology, IEA based on F9 (Hsa)

Disease: hemophilia B
A hemophilia that has material basis in Factor IX deficiency, which makes coagulation much more prolonged. The disease is inherited as an X-linked recessive trait.
Identifier: DOID:12259
Synonyms: Christmas disease; congenital factor IX deficiency; congenital factor IX disorder; F9 deficiencies; F9 Deficiency; factor IX deficiencies
Parent terms: is a hemophilia; is a X-linked recessive disease; is a hemorrhagic disease; is a Inherited Blood Coagulation Disease; is a Coagulation Protein Disorders
